warfarin
Homo sapiens, DSigDB

Evidence: PubChem bioassay activity

Targets (1):
- PPARG (peroxisome proliferator activated receptor gamma): Ratio Potency (uM) 9.08587 uM; Potency 11.0078 uM; Ratio Potency (uM) 11.1001 uM; Ratio Potency (uM) 13.8006 uM
